BioPlanet 2019
Organism: Homo sapiens
Source: Enrichr
Each entry lists genes taking part in a curated pathway.

AASS, ALDH7A1, AADAT, DLST, DLD, SLC25A21, GCDH, OGDH (Lysine catabolism)
LPAR2, S1PR2, LPAR3, S1PR1, S1PR4, S1PR3, S1PR5, LPAR1 (Lysosphingolipid and lysophosphatidic acid (LPA) G-protein coupled receptors)
NRAS, MAP2K2, YWHAB, MAP2K1, HRAS, KRAS, RAF1 (MEK activation)
IL1B, CSF1, MST1, CCL2, MST1R, TNF (MSP/RON receptor signaling pathway)
NOTCH3, NOTCH4, NOTCH1, NOTCH2, FURIN (Maturation of Notch precursor via proteolytic cleavage)
NR1I3, CYP1A2, MT-CO3, MT-CO2, CYP2E1, CYP3A4, PTGS1, PTGS2 (Mechanism of acetaminophen activity and toxicity)
MTAP, ADI1, GOT1, MRI1, APIP, ENOPH1 (Methionine salvage pathway)
LHB, CYP11B2, CYP21A2, HSD3B1, CYP11B1, HSD3B2, CGA (Mineralocorticoid biosynthesis)
HADHB, ACADVL, ACADM, ACADL, HADHA, ECHS1, HADH, ACADS (Mitochondrial beta-oxidation of saturated fatty acids)
HADHB, ACADM, ACADL, ECI1, HADHA, DECR1 (Mitochondrial beta-oxidation of unsaturated fatty acids)
RAD21, REC8, STAG1, STAG2, PLK1, FBXO5, SMC1A, SMC3 (Mitotic metaphase/anaphase transition)
NFS1, MOCS3, MOCOS, MOCS1, MOCS2, GPHN (Molybdenum cofactor biosynthesis)
ABCB4, ABCB1, ABCB11, ABCC3, GSTP1, ABCC1 (Multi-drug resistance factors)
CHRM3, CHRM4, CHRM1, CHRM2, CHRM5 (Muscarinic acetylcholine receptors)
MAN1C1, MAN1A2, MAN1A1, MGAT1, MANEA (N-glycan trimming and elongation in the cis-Golgi)
NGFR, BEX3, YWHAE, CASP2, CASP3, NGF (NADE-dependent death signaling)
NFKBIA, RELA, IRAK1, TRAF6, SQSTM1, NFKB1 (NF-kappaB activation)
IKBKB, CD40, MAPK8, CHUK, ERBIN, IKBKG, MAP3K7, EPHB2 (NOD-like receptor (NLR) proteins)
NOS3, CAV1, NOSTRIN, WASL, DNM2 (NOSTRIN-mediated endothelial NOS trafficking)
CADM3, CADM1, PVR, NECTIN4, NECTIN3, NECTIN2, NECTIN1 (Nectin/Necl  trans heterodimerization)
LCK, PAK2, ELMO1, RAC1, FYN, CD247, DOCK2, HCK (Nef-induced signal transduction)
CD8B, AP2B1, AP2S1, AP2A2, AP2A1, ATP6V1H, AP2M1 (Nef-mediated CD8 downregulation)
PHLPP1, AKT3, THEM4, AKT1, AKT2, PTEN, TRIB3 (Negative regulation of the PI3K/Akt network)
CNTNAP1, NFASC, DCX, NRCAM, ANK1, SDCBP, CNTN1 (Neurofascin interactions)
NRP1, NRP2, FLT1, KDR, VEGFA (Neurophilin interactions with VEGF and VEGF receptor)
EGF, ERBB3, UBE2D1, NRG1, EGFR (Neuroregulin receptor degredation protein-1 controls ErbB3 receptor recycling)
ACHE, ALDH2, MAOA, SLC22A2, COMT, SLC6A3 (Neurotransmitter clearance in the synaptic cleft)
NAMPT, NMNAT2, NMNAT1, QPRT, NAPRT, NMNAT3, NADK, NADSYN1 (Nicotinate metabolism)
CYP2A6, CYP2B6, AOX1, FMO3, UGT1A4, UGT1A9 (Nicotine metabolism)
PCNA, MAP2K1, PTK2B, MAPK1, CYP3A4 (Nifedipine activity)
DLG1, NRP2, DLG3, DLG4, CNTN2, NRCAM, ANK1 (NrCAM interactions)
SLC22A5, SLC22A4, SLC22A15, SLC22A16, SLC22A1, SLC67A1, SLC22A3, SLC22A2 (Organic cation transport)
CA2, CA1, CA4, HBB, HBA1, SLC4A1, RHAG, AQP1 (Oxygen/carbon dioxide exchange in erythrocytes)
PDGFRB, PDGFRA, PDGFD, PDGFC, PDGFB, PDGFA (PDGF genes and receptors)
PELP1, CREBBP, SRC, EP300, MAPK3, MAPK1, ESR1 (PELP1 modulation of estrogen receptor activity)
MAP2K1, PDE3B, PIK3R5, MAPK1, PIK3CG, PIK3R6 (PIK3C1/B pathway)
PRKACG, MLXIPL, PRKACB, PFKFB1, PRKACA (PKA-mediated phosphorylation of key metabolic factors)
PPP2CB, PPP2R1B, MLXIPL, PPP2R1A, PPP2R5D, PFKFB1, PPP2CA (PP2A-mediated dephosphorylation of key metabolic factors)
ESD, PON1, PON3, PON2, CES5A, LIPA, CES2 (Phase I of biological oxidations: non-cytochrome P450 enzymes)
IL4I1, GOT2, GOT1, PAH, TAT (Phenylalanine, tyrosine and tryptophan biosynthesis)
